# focal epilepsy-intellectual disability-cerebro-cerebellar malformation

Organism: Homo sapiens
Source: GenCC gene-disease validity submissions

Genes (1):
- TBC1D24 (TBC1 domain family member 24): supportive (autosomal recessive, Orphanet) PMID:23517570

Identifier: MONDO:0018125
